# Impaired Cognition

Organism: Homo sapiens
Source: Harmonizome dataset DisGeNET Gene-Disease Associations
Set type: disease
Association: gene-disease associations curated from genetic association studies
Measurement: genetic association by data aggregation from genome-wide association and other genetic association studies

Genes (1535):
A2M, AARS2, AASS, ABCA1, ABCA12, ABCA5, ABCA7, ABCB1, ABCB6, ABCC11, ABCC8, ABCG1, ABCG2, ABI3, ABO, ACAT1, ACE, ACE2, ACHE, ACOT7, ACSL4, ACTB, ACTBL2, ACTG1, ACTG2,
ACTN1, ACTR2, ACTR3, ADA, ADA2, ADAM10, ADAM2, ADAMTS13, ADAMTSL4, ADAT3, ADCY2, ADCYAP1, ADCYAP1R1, ADD3, ADGRB3, ADGRV1, ADH5, ADIPOQ, ADK, ADM, ADNP, ADORA1, ADORA2A, ADRA2A, ADRB1,
AFF2, AFF4, AGER, AGFG1, AGPS, AGRP, AGT, AGTPBP1, AGTR1, AGTR2, AHI1, AHR, AHSA1, AICDA, AIF1, AIFM1, AIMP1, AIMP2, AIRE, AKAP6, AKR1C4, AKT1, AKT3, ALB, ALDH18A1,
ALDH2, ALDH7A1, ALG1, ALG12, ALG13, ALG2, ALG9, ALK, ALLC, ALOX12B, ALOX15, ALOX5, ALOXE3, AMPH, ANGPT1, ANGPT2, ANGPTL2, ANK3, ANKK1, ANKRD11, ANO1, ANP32A, ANPEP, ANXA1, ANXA7,
AP3B2, AP5Z1, APBA2, APBB1, APBB2, APLN, APOA1, APOB, APOC1, APOC3, APOE, APOH, APP, APTX, AQP4, AR, ARC, ARHGAP22, ARHGAP26, ARHGEF15, ARHGEF2, ARHGEF7, ARL6, ARL6IP6, ARMH1,
ARMS2, ARPP21, ARSA, ARSD, ARTN, ASCC1, ASL, ASMT, ASTN2, ASXL1, ATF6, ATG12, ATG5, ATL1, ATM, ATP13A2, ATP1A3, ATP2B2, ATP5F1A, ATP6AP2, ATP6V1B2, ATP7A, ATP8A2, ATR, ATRIP,
ATRNL1, ATXN1, ATXN2, ATXN3, AUH, AVP, AVPR1A, B2M, B3GALNT2, BACE1, BACE2, BAIAP2, BARHL1, BBIP1, BBS1, BBS10, BBS12, BBS2, BBS5, BCHE, BCL11A, BCL2, BCL2A1, BDNF, BECN1,
BGLAP, BIN1, BIVM-ERCC5, BMI1, BMP1, BMP2, BMP4, BNIP3L, BPIFA2, BRAF, BRCA1, BRCA2, BRD1, BTG3, BUB1B, C19orf12, C1D, C1QA, C1QL3, C1R, C22orf39, C3, C3AR1, C5, C5AR1,
C9orf72, CABIN1, CACNA1A, CACNA1C, CACNA1G, CAD, CADM1, CADPS, CALB1, CALB2, CALCA, CALCOCO2, CALCR, CALM1, CALM2, CALM3, CALR, CAMK2A, CAMK2B, CAMK2G, CAMK4, CAMKMT, CAMP, CAPN1, CAPN10,
CAPRIN1, CASP1, CASP2, CASP3, CASP4, CASP6, CASP9, CAST, CAT, CAV1, CBR1, CBS, CC2D1A, CCDC141, CCDC78, CCDC91, CCHCR1, CCL11, CCL2, CCL4, CCL4L1, CCL4L2, CCM2, CCND2, CCR2,
CCRL2, CD14, CD200, CD274, CD33, CD36, CD40, CDC42, CDC45, CDCA5, CDH1, CDH15, CDH4, CDH5, CDK5, CDK5R1, CDK9, CDKL2, CDKL5, CDKN2A, CEACAM4, CEACAM6, CEBPB, CEBPZ, CELF1,
CENPE, CENPV, CEP120, CEP152, CETN1, CETP, CFAP299, CFH, CFHR1, CFHR3, CFP, CHAT, CHD7, CHDH, CHI3L1, CHL1, CHML, CHMP2B, CHN1, CHRDL1, CHRFAM7A, CHRM3, CHRNA4, CHRNA5, CHRNA7,
CHRNG, CINP, CIP2A, CIRBP, CISH, CIT, CLCF1, CLCN3, CLDN5, CLIP2, CLMP, CLN3, CLN5, CLN6, CLOCK, CLU, CMKLR1, CNKSR1, CNR1, CNR2, CNTF, CNTN2, CNTNAP2, COA8, COASY,
COCH, COL17A1, COL1A1, COL3A1, COL4A1, COL5A1, COL5A2, COMT, COPZ1, CORT, COX8A, CP, CPAP, CPLX1, CPLX2, CPO, CR1, CRBN, CREB1, CREBBP, CRH, CRHR1, CRK, CRLF1, CRMP1,
CRP, CRTC1, CSF1R, CSF2, CSF3, CSMD2, CST3, CTDP1, CTF1, CTNNB1, CTNNBL1, CTNND2, CTNS, CTRL, CTSB, CTSK, CUX1, CX3CL1, CX3CR1, CXADR, CXCL10, CYBB, CYC1, CYFIP1, CYP19A1,
CYP1A2, CYP1B1, CYP27A1, CYP2C19, CYP2D6, CYP2U1, CYP46A1, CYP4F22, DAB1, DAG1, DAO, DAOA, DAPK2, DARS1, DARS2, DBH, DBN1, DBP, DCC, DCLK1, DCLRE1C, DCTN4, DCX, DDB2, DECR1,
DEGS2, DEK, DENR, DGCR8, DGUOK, DHCR7, DISC1, DKK1, DLG2, DLG4, DLGAP3, DLGAP4, DLST, DMD, DMTN, DNAAF3, DNAJC21, DNAJC6, DNM1L, DNMT1, DNMT3A, DNMT3L, DOCK3, DOLK, DPP4,
DPYSL2, DRD1, DRD2, DRD3, DRD4, DSG4, DSPP, DSTYK, DTNBP1, DUSP1, DUSP14, DUSP2, DVL1, DYRK1A, EBF1, EBNA1BP2, EBPL, EDN1, EDN3, EEF1A1, EEF1A2, EFTUD2, EGF, EGR1, EHMT1,
EHMT2, EIF2AK2, EIF2B1, EIF2B2, EIF2B4, EIF2B5, EIF2S1, EIF2S2, EIF2S3, EIF4E, EIF4G3, EIF4H, ELK3, EMD, ENC1, ENO2, ENPP2, EP300, EPDR1, EPHA1, EPHA4, EPHB2, EPM2A, EPO, EPOR,
EPRS1, ERBB3, ERBB4, ERCC2, ERCC3, ERCC4, ERCC5, ERF, ESCO1, ESR1, ESR2, ETNK1, ETV3, F12, F3, F8, FA2H, FABP3, FABP5, FADD, FAM107A, FAM3B, FANCB, FANCD2, FAS,
FAT1, FBLN2, FBN1, FBXO7, FBXW8, FCN2, FDPS, FES, FGD1, FGF14, FGF2, FGF21, FGF23, FGFR1, FGFR2, FGFR3, FHL5, FIS1, FKRP, FKTN, FLAD1, FLNA, FLT1, FMR1, FNDC5,
FOLH1, FOLR1, FOXG1, FOXM1, FOXO1, FOXP1, FOXP2, FRRS1L, FTO, FTSJ1, FUS, FUT1, FXN, FXYD5, FYN, FZD4, GABPA, GABRA5, GABRD, GABRG2, GAD1, GAD2, GADD45G, GALR2, GAS6,
GBA1, GBA2, GBE1, GCDH, GCG, GCHFR, GDF1, GDF11, GDF15, GDF2, GDF3, GDF5, GDF6, GDI1, GDNF, GEN1, GFAP, GH1, GHR, GHRH, GIGYF1, GIGYF2, GIP, GJA1, GJB1,
GJB2, GJB6, GJC2, GLA, GLB1, GLI3, GLP1R, GLP2R, GLRA2, GLRX2, GLS, GLUL, GM2A, GMIP, GMPPB, GNAS, GNG2, GNG4, GOLGA6A, GORASP1, GOT2, GPBAR1, GPC4, GPI, GPX1,
GPX4, GRAP2, GRB10, GRIA1, GRIA2, GRID2, GRIN1, GRIN2A, GRIN2B, GRIN2D, GRK2, GRK5, GRM2, GRM3, GRM5, GRN, GRP, GRPR, GSK3B, GSTT1, GTF2H1, GTF2I, GTF2IRD1, GZMH, HARS1,
HBM, HCAR1, HCLS1, HCN1, HCRT, HDAC1, HDAC2, HDAC3, HDAC4, HDAC6, HDAC9, HDC, HDGFL3, HEPHL1, HES5, HEY2, HFE, HGF, HIF1A, HINT1, HIRA, HLA-DRB1, HMGB1, HMOX1, HNF1B,
HOMER2, HOOK1, HOXA1, HOXD13, HP, HP1BP3, HPX, HRH3, HS6ST2, HSD11B1, HSPA4, HSPA5, HSPB2, HSPB6, HTR1A, HTR1F, HTR2A, HTR2C, HTR3E, HTR4, HTR5A, HTR6, HTR7, HTRA1, HTRA2,
HTT, HUWE1, IAPP, IBA57, ICAM1, ICAM5, ID1, IDE, IDH1, IDO1, IDS, IDUA, IFIT1, IFNA1, IFNA13, IFNB1, IFNG, IGF1, IGF1R, IGF2, IGFALS, IGFBP3, IGFBP4, IGFBP5, IGFL1,
IKBKB, IKBKG, IL10, IL12A, IL13, IL17A, IL18, IL18BP, IL1A, IL1B, IL1RAP, IL1RAPL1, IL2RB, IL31RA, IL33, IL4, IL6, IL6R, IL9, INPP5D, INSR, INTU, IRAK1, IRF1, IRF2BP2,
IRF2BPL, IRF3, IRS1, IRS2, ISYNA1, ITGA7, ITGAM, ITIH4, ITM2B, ITPK1, ITPR1, ITPR3, JAK2, JARID2, KATNB1, KCNA1, KCNA2, KCNB1, KCND3, KCNJ13, KCNJ6, KCNK2, KCNMA1, KCNQ2, KCNQ3,
KCNS3, KCNT1, KDM5C, KDR, KHDRBS1, KHSRP, KIDINS220, KIF1A, KIF5A, KL, KLF16, KLF6, KLHDC8B, KLK3, KLLN, KMT2A, KNG1, KRIT1, KRT16, KRT17, KRT6A, KRT6B, KRT7, KRT81, KRT83,
KRT86, LAGE3, LAMA2, LAMC2, LAMP2, LANCL1, LARGE1, LASP1, LATS1, LCN2, LCT, LDLR, LEP, LGALS3, LGALS9, LGI1, LGMN, LIMK1, LINC02210-CRHR1, LIPG, LIPN, LMNA, LMNB1, LMTK3, LNX1,
LOC101060233, LOC102724560, LOC105371045, LOC105375355, LPL, LRG1, LRIG3, LRMDA, LRP1, LRP2, LRP5, LRP8, LRRK2, LTBP4, LXN, LY6E, LYNX1, LYST, LZTFL1, MAG, MAGI2, MAGI3, MAOA, MAOB, MAP2,
MAP2K7, MAP3K11, MAP3K5, MAPK1, MAPK14, MAPK3, MAPK8, MAPK8IP2, MAPT, MARS2, MARVELD1, MBD2, MBP, MBTPS1, MCC, MCF2L, MCIDAS, MDM2, MECP2, MED12, MEF2A, MEF2C, MEN1, MEOX1, MET,
METTL23, MFHAS1, MGAT1, MICU1, MICU2, MIF, MMD, MME, MMP12, MMP13, MMP2, MMP24, MMP9, MNAT1, MOK, MPDU1, MPO, MPZL2, MSC, MSMB, MST1, MSTN, MT-CO1, MT-CO2, MT-ND5,
MT1A, MT1B, MT1E, MT1F, MT1G, MT1H, MT1M, MT1X, MTDH, MTFMT, MTHFR, MTM1, MTMR10, MTNR1A, MTO1, MTOR, MTR, MTRFR, MUSK, MUTYH, MVP, MX1, MYCN, MYH3, MYO1H,
MYT1L, NAALADL2, NAGA, NAGLU, NAGS, NAIP, NAMPT, NANOS3, NANS, NBEAL2, NCK2, NCS1, NDE1, NECTIN2, NEDD4, NEFL, NEIL2, NES, NEUROD2, NF1, NFATC2, NFE2L2, NFIA, NFIB, NFIC,
NFIX, NFKB1, NGB, NGF, NGFR, NIPA1, NIPAL4, NKAP, NKX6-2, NLGN3, NLRP3, NMB, NME8, NMNAT2, NOD1, NOD2, NOG, NOL3, NOS1, NOS2, NOS3, NOTCH1, NOTCH3, NOVA2, NOX4,
NPAS4, NPC1, NPC2, NPHP1, NPPA, NPS, NPTX2, NPY5R, NQO2, NR1H2, NR2E1, NR3C1, NR3C2, NR4A1, NR4A2, NRBF2, NRG1, NRG3, NRGN, NRN1, NRXN1, NRXN3, NSD1, NSUN5, NTF3,
NTN1, NTRK1, NTS, NUBP1, NUCLEOLIN, NUDT15, NUFIP2, NUP107, NUP133, NUP62, OCLN, OCRL, OGA, OLIG2, OMA1, OPA3, OPHN1, OPN1LW, OPN1MW, OPN1MW2, OPRK1, OPRL1, OPRM1, ORM1, ORM2,
OSGEP, OXTR, P2RX1, P2RX2, P2RX3, P2RX4, P2RX5, P2RX6, P2RX7, P2RY1, P2RY2, P4HB, PAEP, PAFAH1B1, PAG1, PAK1, PAK2, PAK3, PANK2, PARK7, PARP1, PARP6, PCBP4, PCDH10, PCDH19,
PCNT, PCSK1, PCSK5, PCSK7, PCSK9, PDCD10, PDE10A, PDE2A, PDE4A, PDE4D, PDE5A, PDE9A, PDIK1L, PDYN, PEPD, PER1, PER3, PEX1, PEX10, PEX11B, PEX12, PEX13, PEX14, PEX16, PEX19,
PEX2, PEX26, PEX3, PEX5, PEX6, PGM3, PGPEP1, PHF8, PHOX2B, PICALM, PIK3CA, PIK3CB, PIK3CD, PIK3CG, PIM1, PINK1, PITX2, PITX3, PKIB, PKM, PLA2G1B, PLA2G4A, PLA2G6, PLA2G7, PLAA,
PLAT, PLB1, PLD1, PLD2, PLD3, PLEKHF1, PLK4, PLP1, PLXNA2, PLXNB1, PMP22, PNKP, PNN, PNOC, PNP, POLD1, POLDIP2, POLG, POLG2, POMC, POMGNT1, POMK, POMT1, POMT2, POR,
PORCN, POTEM, POU2F3, PPARA, PPARD, PPARG, PPARGC1A, PPID, PPIF, PPM1N, PPP1R11, PPP1R13L, PPP1R9B, PPP2R2B, PPP3CA, PQBP1, PRCP, PREP, PRKAA1, PRKAA2, PRKAB1, PRKAG2, PRKAR1A, PRKCA, PRKCB,
PRKCG, PRMT2, PRNP, PRODH, PROM1, PRRC2A, PRRT2, PSCA, PSD3, PSEN1, PSEN2, PSG5, PSIP1, PSMB9, PSMC1, PSMD7, PSME3, PSMG1, PSPH, PSPN, PTBP1, PTCH1, PTCHD1, PTEN, PTGER3,
PTGES, PTGS1, PTGS2, PTH, PTH1R, PTK2B, PTPA, PTPN1, PTPN11, PTPN22, PTPN5, PTPRA, PTPRG, PTRHD1, PTS, PTX3, PVALB, QPCT, RAB27A, RAB39B, RAB40AL, RAB40C, RABEPK, RAC1, RALBP1,
RAPGEF3, RAPGEF4, RAPSN, RARB, RARRES2, RASA1, RBBP8, RBFOX1, RBFOX3, RBM12, RBM3, RBM45, RBP4, RCAN1, RCBTB1, REG1A, RELA, RELN, REM1, REN, RENBP, REST, RFC1, RGS6, RHO,
RIDA, RIN2, RIPK1, RIPK3, RMC1, RMDN1, RMDN2, RMDN3, RNASET2, RNF19A, RNF216, RNF41, RNH1, ROBO3, ROS1, RPS27A, RPS6KA3, RPS6KB1, RPSA, RRM2B, RTL1, RTN2, RTN3, RUNX1T1, RXRA,
RYR2, S100A1, S100A12, S100A8, S100B, S1PR1, SAMD9L, SATB2, SBDS, SCD, SCGB1D4, SCLY, SCN1A, SCN1B, SCN2A, SCN8A, SCN9A, SCO2, SDCCAG8, SDF4, SDHA, SDHAF1, SDHB, SDHC, SDHD,
SDR9C7, SDS, SEC23B, SEC61A1, SELE, SELENBP1, SELP, SEMA5A, SEMA6A, SERPINA3, SERPINE1, SERPINF1, SESN2, SET, SETD1A, SETD4, SETMAR, SF3B1, SFRP1, SFTPA1, SFXN1, SGCA, SH2B1, SH3GL2, SHANK1,
SHANK2, SHANK3, SHBG, SHC3, SIGIRR, SIGLEC7, SIGMAR1, SIRT1, SIRT2, SIRT3, SKIC3, SLC10A1, SLC12A2, SLC16A1, SLC16A2, SLC16A3, SLC16A4, SLC17A5, SLC18A1, SLC18A2, SLC18A3, SLC19A1, SLC1A2, SLC1A3, SLC24A2,
SLC25A15, SLC25A4, SLC26A4, SLC2A1, SLC2A3, SLC2A4, SLC30A9, SLC33A1, SLC39A13, SLC5A2, SLC6A12, SLC6A13, SLC6A15, SLC6A3, SLC6A4, SLC6A8, SLC6A9, SLC7A7, SLC9A1, SLITRK1, SMC1A, SMC3, SMG1, SMPD3, SMS,
SMUG1, SMYD3, SNAP25, SNCA, SNCB, SNCG, SNX27, SNX7, SNX8, SOAT1, SOD1, SOD2, SORL1, SOS1, SOST, SPART, SPAST, SPG11, SPON1, SPP1, SPR, SPTBN1, SPTBN2, SQSTM1, SRCIN1,
SREBF1, SRPK2, SRPX, SRR, SRRM2, SRSF11, SST, ST3GAL4, ST3GAL5, ST6GAL1, STAB1, STAT1, STAT3, STAT4, STH, STING1, STOML3, STUB1, STX1B, STXBP1, STXBP3, SUCLA2, SUCLG2, SULT2B1, SUMO1,
SYBU, SYN1, SYNGAP1, SYNGR3, SYNJ1, SYNM, SYP, SYT1, TAAR1, TAAR6, TACR1, TAF1, TAFA2, TAL1, TANGO2, TARDBP, TAT, TBC1D8, TBK1, TBL1XR1, TCF3, TCF4, TDO2, TET2, TFPI,
TGFB1, TGFBR2, TGM1, TGM5, THBS1, THOC2, THY1, TIPE2, TJP1, TK2, TLR2, TLR4, TM7SF2, TMCO1, TMED9, TMEM106B, TMEM132D, TMEM240, TMEM97, TMTC1, TNF, TNFRSF1A, TNFRSF1B, TNFSF10, TNK1,
TNNT2, TOM1, TOMM40, TOP3B, TOR1A, TP53, TP53RK, TP63, TPM1, TPM2, TPO, TPPP, TPRKB, TPSG1, TPT1, TRAIP, TRAPPC9, TREM1, TREM2, TRIM2, TRIM21, TRIM32, TRIM34, TRIM6-TRIM34, TRPC4AP,
TRPM1, TRPM2, TRPM4, TRPM7, TRPV1, TRPV4, TSC1, TSC2, TSFM, TSHZ1, TSNARE1, TSPAN31, TSPAN7, TSPEAR, TTC19, TTC21A, TTC8, TTI2, TTN, TTR, TUBA1B, TUBA4A, TUBB, TUBB2B, TUBB3,
TUBB4A, TWNK, TXN, TXNIP, TXNRD2, TYMP, TYR, TYRO3, TYROBP, UBA1, UBC, UBE3A, UBQLN2, UBR5, UCHL1, UFD1, UNC5C, UQCRFS1, USF1, USH2A, USP2, UTRN, VAC14, VAMP2, VCAM1,
VCP, VDR, VEGFA, VEGFD, VGF, VIP, VIPR2, VLDLR, VPS13B, VPS13C, VPS37A, VPS51, VSNL1, WAS, WDR20, WDR4, WDR45, WDR73, WIF1, WNK1, WNT5A, WWC1, XPA, XPC, XPNPEP1,
XRCC4, YWHAE, YWHAZ, YY1, ZGLP1, ZIC2, ZMYM2, ZNF224, ZNF407, ZNF778

Link: https://www.disgenet.org/browser/0/1/0/C0338656
